microRNA set: Bcl-2 family protein complex (GO:0097136)
Species: Mus musculus
Database: miEAA, GO Annotations indirect mature

microRNAs (55):
- mmu-miR-181a-5p
- mmu-miR-195a-5p
- mmu-miR-497a-5p
- mmu-miR-3071-5p
- mmu-miR-155-5p
- mmu-miR-29a-3p
- mmu-miR-30e-5p
- mmu-miR-425-5p
- mmu-miR-466l-5p
- mmu-miR-17-5p
- mmu-miR-208a-3p
- mmu-miR-344f-3p
- mmu-miR-669d-5p
- mmu-miR-665-3p
- mmu-miR-29c-3p
- mmu-miR-139-5p
- mmu-miR-29b-3p
- mmu-miR-10a-5p
- mmu-miR-9-5p
- mmu-miR-344-3p
- mmu-miR-3102-3p
- mmu-miR-500-3p
- mmu-miR-1941-5p
- mmu-miR-767
- mmu-miR-344c-3p
- mmu-miR-208b-3p
- mmu-miR-29a-5p
- mmu-miR-654-3p
- mmu-miR-1188-5p
- mmu-miR-1251-5p
- mmu-miR-362-3p
- mmu-miR-15b-5p
- mmu-miR-501-3p
- mmu-miR-467a-5p
- mmu-miR-340-5p
- mmu-miR-338-5p
- mmu-miR-23a-3p
- mmu-miR-466d-5p
- mmu-miR-125b-5p
- mmu-miR-3971
- mmu-miR-15a-5p
- mmu-miR-5135
- mmu-miR-878-5p
- mmu-miR-466i-5p
- mmu-miR-541-5p
- mmu-miR-106b-5p
- mmu-miR-466i-3p
- mmu-miR-24-3p
- mmu-miR-466q
- mmu-miR-466k
- mmu-miR-27a-3p
- mmu-miR-16-5p
- mmu-miR-499-5p
- mmu-miR-329-3p
- mmu-miR-3082-5p
